Factor: PCF11 (PCF11 cleavage and polyadenylation factor subunit) (part 2 of 3)
Species: Homo sapiens
Database: GTRD 20.06
Method: at least one ChIP-seq meta-cluster of the factor in the promoter, -1000 to +100 bp from the transcription start site

Bound genes, continued:
ENSG00000255835, ENSG00000255965, ENSG00000255966, ENSG00000255992, ENSG00000256028, ENSG00000256030, ENSG00000256073, ENSG00000256100, ENSG00000256206, ENSG00000256262, ENSG00000256377, ENSG00000256591, ENSG00000256681, ENSG00000256861, ENSG00000256879, ENSG00000256950, ENSG00000257135, ENSG00000257303, ENSG00000257341, ENSG00000257390, ENSG00000257488, ENSG00000257800, ENSG00000257830, ENSG00000257839, ENSG00000257921,
ENSG00000258017, ENSG00000258101, ENSG00000258186, ENSG00000258285, ENSG00000258311, ENSG00000258384, ENSG00000258446, ENSG00000258539, ENSG00000258620, ENSG00000258655, ENSG00000258704, ENSG00000258777, ENSG00000258790, ENSG00000258881, ENSG00000258915, ENSG00000258982, ENSG00000259060, ENSG00000259164, ENSG00000259171, ENSG00000259215, ENSG00000259349, ENSG00000259354, ENSG00000259424, ENSG00000259467, ENSG00000259522,
ENSG00000259577, ENSG00000259637, ENSG00000259784, ENSG00000259788, ENSG00000259826, ENSG00000259843, ENSG00000259943, ENSG00000260148, ENSG00000260170, ENSG00000260213, ENSG00000260281, ENSG00000260342, ENSG00000260410, ENSG00000260430, ENSG00000260443, ENSG00000260498, ENSG00000260565, ENSG00000260608, ENSG00000260669, ENSG00000260735, ENSG00000260778, ENSG00000260874, ENSG00000260927, ENSG00000260944, ENSG00000260992,
ENSG00000261332, ENSG00000261420, ENSG00000261427, ENSG00000261459, ENSG00000261606, ENSG00000261759, ENSG00000261886, ENSG00000262099, ENSG00000262633, ENSG00000262660, ENSG00000262831, ENSG00000262879, ENSG00000262880, ENSG00000262903, ENSG00000263020, ENSG00000263050, ENSG00000263212, ENSG00000263293, ENSG00000263585, ENSG00000263809, ENSG00000263884, ENSG00000263934, ENSG00000264772, ENSG00000264920, ENSG00000265401,
ENSG00000266202, ENSG00000266959, ENSG00000266969, ENSG00000266984, ENSG00000267001, ENSG00000267059, ENSG00000267110, ENSG00000267121, ENSG00000267148, ENSG00000267168, ENSG00000267174, ENSG00000267278, ENSG00000267282, ENSG00000267312, ENSG00000267332, ENSG00000267395, ENSG00000267432, ENSG00000267475, ENSG00000267477, ENSG00000267484, ENSG00000267512, ENSG00000267519, ENSG00000267530, ENSG00000267552, ENSG00000267582,
ENSG00000267598, ENSG00000267658, ENSG00000267689, ENSG00000267699, ENSG00000267737, ENSG00000267764, ENSG00000267852, ENSG00000267858, ENSG00000267952, ENSG00000267980, ENSG00000267986, ENSG00000268015, ENSG00000268173, ENSG00000268543, ENSG00000268614, ENSG00000268643, ENSG00000268750, ENSG00000268790, ENSG00000269054, ENSG00000269139, ENSG00000269145, ENSG00000269172, ENSG00000269388, ENSG00000269403, ENSG00000269546,
ENSG00000269590, ENSG00000269646, ENSG00000269859, ENSG00000269921, ENSG00000269939, ENSG00000269961, ENSG00000269968, ENSG00000270084, ENSG00000270504, ENSG00000270558, ENSG00000270604, ENSG00000270775, ENSG00000270781, ENSG00000270808, ENSG00000271040, ENSG00000271048, ENSG00000271200, ENSG00000271361, ENSG00000271380, ENSG00000271560, ENSG00000271741, ENSG00000271784, ENSG00000271849, ENSG00000271853, ENSG00000271855,
ENSG00000271857, ENSG00000271888, ENSG00000271959, ENSG00000271980, ENSG00000271991, ENSG00000272057, ENSG00000272081, ENSG00000272086, ENSG00000272104, ENSG00000272162, ENSG00000272172, ENSG00000272192, ENSG00000272195, ENSG00000272273, ENSG00000272277, ENSG00000272459, ENSG00000272524, ENSG00000272556, ENSG00000272562, ENSG00000272617, ENSG00000272662, ENSG00000272679, ENSG00000272721, ENSG00000272741, ENSG00000272822,
ENSG00000272888, ENSG00000272911, ENSG00000272916, ENSG00000272933, ENSG00000273004, ENSG00000273025, ENSG00000273049, ENSG00000273137, ENSG00000273154, ENSG00000273155, ENSG00000273189, ENSG00000273269, ENSG00000273270, ENSG00000273345, ENSG00000273432, ENSG00000273472, ENSG00000273654, ENSG00000273674, ENSG00000273734, ENSG00000273784, ENSG00000273961, ENSG00000274086, ENSG00000274430, ENSG00000274760, ENSG00000274798,
ENSG00000274949, ENSG00000275011, ENSG00000275038, ENSG00000275468, ENSG00000275559, ENSG00000275645, ENSG00000275646, ENSG00000275674, ENSG00000275693, ENSG00000275948, ENSG00000276089, ENSG00000276116, ENSG00000276302, ENSG00000276678, ENSG00000276784, ENSG00000277524, ENSG00000277599, ENSG00000277602, ENSG00000277782, ENSG00000278013, ENSG00000278050, ENSG00000278144, ENSG00000278217, ENSG00000278334, ENSG00000278388,
ENSG00000278859, ENSG00000278865, ENSG00000278922, ENSG00000278952, ENSG00000279035, ENSG00000279063, ENSG00000279117, ENSG00000279136, ENSG00000279140, ENSG00000279193, ENSG00000279273, ENSG00000279283, ENSG00000279306, ENSG00000279353, ENSG00000279394, ENSG00000279407, ENSG00000279453, ENSG00000279476, ENSG00000279491, ENSG00000279539, ENSG00000279569, ENSG00000279581, ENSG00000279590, ENSG00000279605, ENSG00000279617,
ENSG00000279650, ENSG00000279692, ENSG00000279696, ENSG00000279713, ENSG00000279753, ENSG00000279794, ENSG00000279799, ENSG00000279879, ENSG00000279926, ENSG00000279937, ENSG00000279993, ENSG00000280046, ENSG00000280153, ENSG00000280161, ENSG00000280186, ENSG00000280187, ENSG00000280211, ENSG00000280303, ENSG00000280316, ENSG00000280331, ENSG00000280351, ENSG00000280354, ENSG00000280357, ENSG00000280416, ENSG00000280440,
ENSG00000280444, ENSG00000280734, ENSG00000280893, ENSG00000280916, ENSG00000280987, ENSG00000281311, ENSG00000282527, ENSG00000282827, ENSG00000282988, ENSG00000283064, ENSG00000283084, ENSG00000283189, ENSG00000283208, ENSG00000283224, ENSG00000283299, ENSG00000283321, ENSG00000283332, ENSG00000283352, ENSG00000283411, ENSG00000283515, ENSG00000283549, ENTPD1-AS1, ENTPD3-AS1, ENTPD4, ENTREP3,
ENY2, EOGT, EP300, EP400, EP400P1, EPB41L2, EPB41L4A, EPB41L4B, EPC1, EPC1-AS1, EPCIP-AS1, EPHA10, EPHB4, EPIC1, EPM2A-DT, EPM2AIP1, EPN1, EPOR, EPPK1, EPRS1, EPS15, EPS8L1, ERAP1, ERBB2, ERBB3,
ERBIN, ERC1, ERCC1, ERCC3, ERCC5, ERCC6, ERCC6L2, ERCC6L2-AS1, ERCC8, ERF, ERGIC1, ERI2, ERLIN1, ERMAP, ERMP1, ERN1, ERP29, ERP44, ERVK3-1, ESAM, ESPN, ESR2, ESRRA, ESYT1, ESYT2,
ETAA1, ETFB, ETFDH, ETFRF1, ETHE1, ETNK1, ETNK1-DT, ETS2, ETV2, ETV3, ETV4, EVA1B, EVA1C, EVI5, EVI5L, EVL, EVPLL, EWSR1, EXD1, EXD3, EXO1, EXOC2, EXOC3, EXOC3L4, EXOC5,
EXOC7, EXOG, EXOSC10, EXOSC3, EXOSC4, EXOSC6, EXOSC7, EXOSC8, EXOSC9, EXT2, EXTL2, EXTL3, EXTL3-AS1, EYS, EZH2, EZR, F2, FAAP100, FAAP20, FABP5P3, FADS1, FADS2, FAF1, FAH, FAHD1,
FAM110A, FAM110B, FAM114A2, FAM117B, FAM120C, FAM131A, FAM131B-AS2, FAM131C, FAM133B, FAM13A, FAM149B1, FAM151B, FAM174B, FAM174C, FAM180B, FAM193A, FAM193B, FAM199X, FAM20B, FAM20C, FAM219B, FAM222B, FAM227B, FAM228B, FAM229A,
FAM234A, FAM24B, FAM25A, FAM3A, FAM3C, FAM53B, FAM76B, FAM86B3P, FAN1, FANCA, FANCD2, FANCG, FAR1, FARP1, FARP2, FAS, FASN, FASTK, FAT1, FBF1, FBH1, FBLN2, FBN3, FBRS, FBXL12,
FBXL13, FBXL14, FBXL17, FBXL18, FBXL19, FBXL19-AS1, FBXL20, FBXL3, FBXL5, FBXL6, FBXL8, FBXO11, FBXO15, FBXO2, FBXO21, FBXO22, FBXO30, FBXO31, FBXO34, FBXO34-AS1, FBXO44, FBXO5, FBXO7, FBXW4, FBXW5,
FBXW8, FBXW9, FCER2, FCF1, FCHO1, FCHO2, FCHSD2, FDFT1, FDPS, FDX2, FDXACB1, FDXR, FEM1A, FEM1B, FEM1C, FERMT2, FERMT3, FGD2, FGD4, FGD5-AS1, FGF17, FGF22, FGFR2, FGFR3, FGFR4,
FGFRL1, FGGY, FHAD1, FHDC1, FHIP2A, FHIP2B, FIBCD1, FIBP, FIRRE, FIRRM, FIS1, FIZ1, FKBP10, FKBP2, FKBP4, FKBP7, FKBP8, FKBP9, FKBPL, FKTN, FKTN-AS1, FLAD1, FLII, FLJ20712, FLNA,
FLNB, FLOT1, FLOT2, FLT3LG, FLVCR1, FLVCR1-DT, FLYWCH1-AS1, FLYWCH2, FMC1, FMC1-LUC7L2, FMNL1, FMNL1-AS1, FMO5, FMR1, FMR1-AS1, FNBP1, FNBP4, FNDC3A, FNDC3B, FO704657.1, FOCAD-AS1, FOS, FOSL2, FOXA1, FOXA3,
FOXC1, FOXF2, FOXH1, FOXJ2, FOXJ3, FOXK1, FOXK2, FOXL1, FOXM1, FOXN2, FOXN3, FOXO3, FOXP2, FOXRED2, FPGS, FRA10AC1, FRG1HP, FRMD8, FRS3, FSCN1, FSCN2, FSCN3, FSIP1, FSTL3, FTCDNL1,
FTH1, FUBP1, FUBP3, FUCA1, FUOM, FURIN, FUS, FUT8, FXN, FXYD5, FYN, FZD9, FZR1, G2E3, G3BP1, G6PC3, G6PD, GAA, GAB1, GABARAP, GABARAPL1, GABPB1, GABPB2, GADD45A, GADD45B,
GADD45GIP1, GALE, GALK1, GALK2, GALNS, GALNT1, GALNT10, GALNT11, GALNT6, GALNT7, GALNT7-DT, GAMT, GANAB, GAPDH, GARRE1, GARS1, GART, GAS1, GAS1RR, GAS2L1, GAS2L1P2, GAS2L2, GAS5, GATA1, GATA2,
GATA6, GATA6-AS1, GATAD2A, GATC, GBA1, GBA2, GBF1, GCAT, GCC1, GCFC2, GCGR, GCH1, GCHFR, GCLM, GCN1, GDA, GDAP1, GDF15, GDI1, GDI2, GDPD3, GDPD5, GDPGP1, GEMIN6, GEMIN7,
GEN1, GET3, GET4, GFAP, GFER, GFI1B, GFM1, GFM2, GFOD1, GFPT2, GFUS, GGA1, GGA2, GGA3, GGACT, GGCT, GGN, GGNBP2, GGT1, GHET1, GHRH, GHRLOS, GIHCG, GINS3, GINS4,
GIPC2, GIT1, GK5, GLCCI1, GLE1, GLI4, GLIPR1L2, GLMN, GLOD4, GLP2R, GLRX, GLRX2, GLS2, GLT8D1, GLT8D2, GLUD1, GLUD1P3, GLYR1, GMCL1, GMDS, GMEB2, GMFB, GMIP, GMNN, GMPPB,
GMPS, GNA11, GNA15-DT, GNAI2, GNAL, GNAS, GNB1L, GNB2, GNB3, GNB4, GNB5, GNE, GNG3, GNG5, GNL1, GNL3L, GNPDA1, GNPDA2, GNPTG, GOLIM4, GOLPH3, GON4L, GORAB, GORAB-AS1, GORASP2,
GOSR1, GOSR2, GOT1-DT, GOT2, GP6, GP9, GPAA1, GPANK1, GPATCH4, GPBP1, GPBP1L1, GPC1, GPD2, GPI, GPM6A, GPN1, GPN2, GPR107, GPR108, GPR137, GPR157, GPR161, GPR17, GPR199P, GPR35,
GPRC5A, GPRC5C, GPRC5D-AS1, GPRIN1, GPS1, GPS2, GPSM1, GPSM3, GPT, GPX1, GPX4, GRAMD1A, GRAMD2A, GREB1, GRHPR, GRIN1, GRIN2C, GRIN2D, GRINA, GRIP2, GRK3-AS1, GRK5, GRK6, GRM4, GRSF1,
GRWD1, GSE1, GSG1L2, GSK3A, GSK3B, GSK3B-DT, GSN, GSPT1, GSTA4, GSTCD, GSTO1, GSTO2, GSTZ1, GTF2A1, GTF2A2, GTF2E1, GTF2H4, GTF2I, GTF2IP12, GTF2IRD1, GTF3C1, GTF3C2, GTF3C2-AS2, GTF3C3, GTF3C5,
GTF3C6, GTPBP2, GTPBP3, GTPBP8, GUCD1, GUK1, GUSB, GUSBP1, GUSBP11, GUSBP2, GXYLT2, GYS1, H1-4, H1-5, H2AC10P, H2AC11, H2AC12, H2AC13, H2AC15, H2AC17, H2AC20, H2AC21, H2AC4, H2AC6, H2AC7,
H2AC8, H2AX, H2AZ1, H2AZ2, H2AZ2-DT, H2BC10, H2BC11, H2BC12, H2BC13, H2BC15, H2BC17, H2BC18, H2BC20P, H2BC21, H2BC26, H2BC4, H2BC5, H2BC7, H2BC8, H3-3A, H3-3B, H3C1, H3C10, H3C12, H3C5P,
H3C9P, H4C1, H4C11, H4C12, H4C16, H4C2, H4C5, H4C8, H6PD, HACD1, HACL2, HAGH, HAGHL, HAMP, HAPSTR1, HARS1, HARS2, HAS3, HASPIN, HAUS4, HAUS6, HAUS7, HAX1, HBA1, HBP1,
HCFC1, HCFC2, HCG18, HCG25, HCP5, HDAC1, HDAC10, HDAC11, HDAC2, HDAC3, HDAC4, HDAC4-AS1, HDAC5, HDAC7, HDAC8, HDDC3, HDGF, HDGFL2, HDHD5-AS1, HDLBP, HEATR1, HEATR5A, HEATR5A-DT, HECTD1, HECTD2,
HECTD3, HECW2, HELQ, HEMK1, HENMT1, HERC3, HERC4, HERC5, HERPUD1, HERPUD2, HERPUD2-AS1, HES4, HESX1, HEXB, HEXD, HEXIM2, HEXIM2-AS2, HEY1, HGFAC, HGH1, HGS, HGSNAT, HIBADH, HIF1A, HIGD1B,
HIKESHI, HINT1, HINT2, HINT3, HIP1R, HIPK1, HIPK1-AS1, HIPK3, HIRA, HIRIP3, HIST1H3B, HIVEP1, HJV, HK2, HK2-DT, HK3, HLA-DMA, HLCS, HLCS-AS1, HLTF, HM13, HM13-AS1, HMBOX1, HMBS, HMCES,
HMCN2, HMG20A, HMG20B, HMGA1, HMGB1, HMGB2, HMGN1, HMGN4, HMGXB4, HMMR, HMOX2, HNRNPA1, HNRNPA2B1, HNRNPA3, HNRNPAB, HNRNPDL, HNRNPF, HNRNPH1, HNRNPK, HNRNPL, HNRNPLL, HNRNPU, HNRNPUL1, HOMER3, HOOK2,
HOXA10, HOXA10-HOXA9, HOXA11-AS, HOXA5, HOXA6, HOXB3, HOXB6, HOXC-AS1, HOXC-AS2, HOXC10, HOXC9, HOXD8, HOXD9, HP1BP3, HPD, HPF1, HPN, HPN-AS1, HPS1, HPS3, HPS4, HPS6, HR, HRAS, HRCT1,
HS1BP3, HS6ST1, HSD11B1L, HSD17B12, HSD17B14, HSD17B1P1, HSD17B6, HSD17B8, HSD3B7, HSDL2, HSF4, HSP90AA1, HSP90AB1, HSPA13, HSPA1A, HSPA1B, HSPA1L, HSPA2, HSPA5, HSPA5-DT, HSPA6, HSPA8, HSPB1, HSPB6, HSPB7,
HSPB8-AS1, HSPBP1, HSPD1, HSPE1, HSPE1-MOB4, HSPH1, HTATIP2, HTD2, HTR5A, HUWE1, HYAL2, HYAL3, HYCC2, HYI, HYI-AS1, HYKK, HYPK, IAH1, IARS1, IARS2, IBA57, IBA57-DT, ICA1L, ICAM1, ICMT-DT,
ID1, ID2, ID2-AS1, ID3, IDH1, IDH2, IDI1, IER2, IER3, IER5, IFFO1, IFFO2, IFI30, IFI35, IFITM5, IFITM9P, IFNAR1, IFRD1, IFRD2, IFT122, IFT38, IFT56, IFTAP, IGF2BP1, IGF2BP3,
IGFBP3, IGFL2-AS1, IGFL4, IGHMBP2, IK, IKBKG, IKZF4, IL10RB, IL11, IL11RA, IL12RB1, IL15, IL17RA, IL17RC, IL1RAP, IL22RA2, IL23A, IL2RB, IL40, IL4I1, IL4R, IL5, IL6ST, IL7R, ILF2,
ILF3, ILF3-DT, ILK, ILKAP, IMMP2L, IMMT, IMPA1, IMPA2, IMPDH1, IMPDH2, INAFM1, INF2, ING1, ING4, ING5, INKA2, INO80B, INO80B-WBP1, INO80E, INPP5B, INPP5E, INPP5K, INPPL1, INSIG1, INSIG1-DT,
INTS1, INTS10, INTS11, INTS12, INTS14, INTS15, INTS3, INTS4, INTS5, INTS6, INTS6-AS1, INTS9, INVS, IPMK, IPO11, IPO4, IPO5, IPO9, IPO9-AS1, IPPK, IQANK1, IQCC, IQCE, IQCH, IQCN,
IQSEC1, IRAG1-AS1, IRAK1, IRAK2, IREB2, IRF2, IRF2-DT, IRF2BP1, IRF2BP2, IRF3, IRF9, IRS1, IRS2, IRX3, ISCA1, ISG15, ISG20, ISG20L2, ISM1, ISOC2, IST1, ISY1, ITFG2, ITFG2-AS1, ITGA11,
ITGA2B, ITGA3, ITGA7, ITGAE, ITGAL, ITGB1, ITGB1BP2, ITGB2, ITGB3BP, ITGB4, ITGB5, ITGB7, ITGB8, ITGB8-AS1, ITGBL1, ITK, ITPKC, ITPR1, ITPR1-DT, ITPR2, ITPR3, ITPRIPL2, IVD, IVNS1ABP, IWS1,
IZUMO1, IZUMO4, JADE1, JADE2, JAG1, JAK2, JAK3, JARID2, JARID2-AS1, JMJD1C, JMJD4, JMJD6, JMJD7, JMJD7-PLA2G4B, JMJD8, JOSD1, JOSD2, JPH1, JPT2, JPX, JRK, JSRP1, JTB, JTB-DT, JUN,
JUNB, JUND, JUP, KANK1, KANK2, KANK3, KANSL1, KANSL1-AS1, KANSL3, KANTR, KARS1, KAT14, KAT5, KAT6A, KAT6B, KAT8, KATNBL1, KAZALD1, KAZALD1-DT, KBTBD2, KBTBD4, KBTBD6, KBTBD6-DT, KBTBD7, KCNC4-DT,
KCND1, KCNIP2, KCNIP2-AS1, KCNIP3, KCNK1, KCNN4, KCTD11, KCTD13, KCTD15, KCTD18, KCTD2, KCTD20, KCTD21, KCTD21-AS1, KCTD3, KCTD6, KCTD7, KDELR1, KDELR2, KDM1A, KDM2A, KDM2B, KDM3B, KDM4B, KDM5A,
KDM5B, KDM6B, KDM8, KDSR, KDSR-DT, KEAP1, KGD4, KHDC4, KHK, KIAA0319L, KIAA0586, KIAA0753, KIAA0825, KIAA0930, KIAA1143, KIAA1586, KIAA1671, KIAA2013, KICS2, KIF11, KIF15, KIF16B, KIF18B, KIF21A, KIF22,
KIF2C, KIFBP, KIFC1, KIFC2, KIFC3, KITLG, KLC1, KLC2, KLF10, KLF11, KLF13, KLF2, KLF2-DT, KLF4, KLF6, KLHDC10, KLHDC2, KLHDC3, KLHDC4, KLHL11, KLHL12, KLHL17, KLHL2, KLHL20, KLHL26,
KLHL27, KLHL35, KLHL42, KLHL5, KLLN, KLRG1, KMT2A, KMT2B, KMT2C, KMT2D, KMT2E, KMT5A, KMT5B, KMT5C, KNL1, KNSTRN, KPNA7, KPNB1, KPNB1-DT, KPTN, KRABD2, KRABD3, KRABD5, KRAS, KRCC1,
KREMEN2, KRI1, KRR1, KRT10, KRT15, KRT16, KRT18, KRT18P35, KRT7, KRT8, KRT86, KRT87P, KRT89P, KRT8P12, KRTAP5-AS1, KRTCAP2, KRTCAP3, KSR1, KXD1, KYNU, L1TD1, L2HGDH, L3MBTL1, LACTB, LACTB2-AS1,
LAG3, LAMA1, LAMA3, LAMC1, LAMC3, LAMP1, LAMTOR1, LAMTOR3, LAMTOR4, LAMTOR5, LAMTOR5-AS1, LANCL2, LAP3, LARP1, LARP4B, LARP4B-DT, LASP1, LAT2, LATS2, LBHD1, LBR, LBX2, LCAT, LCN12, LCN8,
LCNL1, LCOR, LDAH, LDHA, LDHD, LDLR, LDLRAD3, LDLRAP1, LEMD3, LENG8, LENG8-AS1, LEPR, LEPROT, LETM2, LFNG, LGALS1, LGALS12, LGALS4, LIFR, LIFR-AS1, LIG1, LIG4, LILRB3, LIMA1, LIMCH1,
LIMD1, LIMS1, LIMS2, LIN37, LIN54, LIN7B, LIN9, LINC-PINT, LINC00052, LINC00163, LINC00210, LINC00240, LINC00473, LINC00592, LINC00602, LINC00612, LINC00620, LINC00629, LINC00662, LINC00680, LINC00689, LINC00863, LINC00896, LINC00898, LINC00910,
LINC00917, LINC00926, LINC00937, LINC00958, LINC01010, LINC01089, LINC01126, LINC01132, LINC01145, LINC01194, LINC01260, LINC01270, LINC01275, LINC01348, LINC01359, LINC01398, LINC01433, LINC01465, LINC01503, LINC01547, LINC01567, LINC01569, LINC01600, LINC01623, LINC01730,
LINC01778, LINC01816, LINC01843, LINC01962, LINC01970, LINC01978, LINC02098, LINC02130, LINC02166, LINC02213, LINC02289, LINC02323, LINC02356, LINC02395, LINC02396, LINC02418, LINC02453, LINC02518, LINC02593, LINC02709, LINC02739, LINC02777, LINC02798, LINC02809, LINC02831,
LINC02846, LINC02868, LINC02870, LINC02901, LINC02908, LINC02953, LINC02971, LINC02980, LINC02987, LINC03036, LINC03048, LINC03122, LINC03143, LINGO1, LIPE, LIPT1, LIPT2, LITAF, LITATS1, LLGL2, LMNA, LMNB1, LMNB1-DT, LMO4, LMTK1,
LMTK3, LNC-LBCS, LNCATV, LNCOC1, LNP1, LNPEP, LOC100131496, LOC100288590, LOC100421074, LOC100506235, LOC100507250, LOC100652758, LOC100887072, LOC100996437, LOC100996660, LOC101926907, LOC101927609, LOC101927702, LOC101927708, LOC101927793, LOC101927822, LOC101928450, LOC101929372, LOC101929494, LOC102723324,
LOC105369885, LOC105370024, LOC105370792, LOC105371062, LOC105372295, LOC105372430, LOC105372480, LOC105372705, LOC105372725, LOC105374655, LOC105375589, LOC105379342, LOC107984643, LOC107984807, LOC107985532, LOC122526780, LOC124900193, LOC124900237, LOC124900275, LOC124900316, LOC124900421, LOC124900554, LOC124901582, LOC124902108, LOC124902280,
LOC124903629, LOC124904039, LOC124904631, LOC124904642, LOC124904695, LOC124904795, LOC124904890, LOC124904917, LOC124905134, LOC124906712, LOC124909376, LOC127814295, LOC389199, LOC400627, LOC645967, LOC646012, LOH12CR2, LONP1, LONRF3, LOXL1, LOXL3, LOXL4, LPCAT3, LPGAT1, LPGAT1-AS1,
LPIN1, LPIN2, LPP, LPP-AS2, LRCH3, LRFN1, LRFN3, LRFN4, LRIF1, LRP1, LRP10, LRP11, LRP2BP, LRP3, LRP8, LRPAP1, LRRC14, LRRC23, LRRC24, LRRC25, LRRC27, LRRC32, LRRC37A3, LRRC37A5P, LRRC45,
LRRC47, LRRC58, LRRC59, LRRC61, LRRC8D, LRRFIP1, LRRK1, LSG1, LSM11, LSM14B, LSM5, LSM8, LSMEM2, LSR, LSS, LTA4H, LTAP1, LTB4R, LTBP2, LTBP4, LTBR, LTV1, LUC7L, LUC7L2, LUCAT1,
LURAP1L, LY6E, LY6K, LYL1, LYPD3, LYPLA2, LYRM2, LYRM7, LYRM9, LYSMD1, LZTR1, LZTS2, M6PR, MACF1, MACROH2A1, MAD1L1, MAD2L1, MAD2L1BP, MADCAM1, MADD, MAF1, MAFB, MAFG, MAFK, MAGI3,
MAGOHB, MAK16, MALAT1, MALSU1, MAMDC4, MAML1, MAML2, MAMSTR, MAN1A2, MAN1B1, MAN1C1, MAN2A1, MAN2B1, MAN2B2, MAN2C1, MANBAL, MANEA, MANEA-DT, MAP1LC3B, MAP1LC3B2, MAP2K4, MAP2K7, MAP3K11, MAP3K12, MAP3K2,
MAP3K2-DT, MAP3K8, MAP4, MAP4K2, MAP4K3, MAP7-AS1, MAP7D1, MAPDA, MAPK12, MAPK13, MAPK15, MAPK1IP1L, MAPK6, MAPK6-DT, MAPK8IP1, MAPK8IP3, MAPKAPK5, MAPKAPK5-AS1, MAPKBP1, MAPT, MARCHF10, MARCHF2, MARCHF8, MARCOL, MARK4,
MARS1, MARVELD1, MAST1, MAST3, MAT2A, MAT2B, MATCAP1, MATK, MATN1-AS1, MATR3, MAVS, MAZ, MB, MBD1, MBD3, MBD6, MBLAC1, MBLAC2, MBNL1, MBNL3, MBP, MBTD1, MBTPS2, MC1R, MCAT,
MCEE, MCF2L2, MCM3AP, MCM3AP-AS1, MCM4, MCM6, MCM7, MCMBP, MCOLN1, MCRIP1, MCRIP2, MCRS1, MCTP2, MCTS1, MCTS2, MDC1, MDFIC, MDH2, MDK, MDM4, MDN1, MDP1, ME3, MEAF6, MED13L,
MED15, MED16, MED18, MED20, MED22, MED23, MED26, MED28, MED28-DT, MED29, MED4, MEF2A, MEF2D, MEGF8, MEGF9, MEI1, MEIS1, MEIS2, MELTF, MELTF-AS1, MEMO1, MEPCE, MEST, MET, METAP1,
METAP2, Metazoa_SRP, METRNL, METTL1, METTL13, METTL14, METTL14-DT, METTL15, METTL18, METTL21A, METTL23, METTL25, METTL25B, METTL26, METTL2B, METTL5, METTL8, METTL9, MEX3A, MEX3C, MFAP1, MFAP3, MFF, MFF-DT, MFN1,
MFN2, MFNG, MFSD11, MFSD12, MGA, MGAT1, MGAT2, MGAT4B, MGAT5B, MGLL, MGRN1, MGST1, MHENCR, MIA2, MIA2-AS1, MIA3, MIB1, MICA, MICAL2, MICALL1, MICALL2, MICOS13, MID1IP1, MIDEAS, MIDEAS-AS1,
MIDN, MIEF2, MIER1, MIF, MIF4GD, MIGA1, MILIP, MINCR, MINDY1, MINDY3, MIOX, MIPEP, MIPEPP3, MIR106B, MIR1224, MIR1225, MIR1229, MIR1238, MIR1249, MIR126, MIR141, MIR145, MIR153-1, MIR191, MIR193BHG,
MIR194-2HG, MIR200CHG, MIR210, MIR210HG, MIR2113HG, MIR219A1, MIR22HG, MIR23A, MIR25, MIR27A, MIR301B, MIR3143, MIR3178, MIR3181, MIR3187, MIR3188, MIR3189, MIR3190, MIR3193, MIR31HG, MIR324, MIR3613, MIR3619, MIR365A, MIR365BHG,
MIR3681HG, MIR378A, MIR378D2HG, MIR3928, MIR425, MIR4258, MIR4273, MIR4284, MIR4470, MIR4482, MIR4492, MIR4497, MIR4512, MIR4519, MIR4521, MIR4522, MIR4530, MIR4638, MIR4664, MIR4672, MIR4674, MIR4725, MIR4734, MIR4746, MIR4754,
MIR4757, MIR4795, MIR4999, MIR5087, MIR5188, MIR548AW, MIR548Z, MIR5689HG, MIR5695, MIR589, MIR6089, MIR616, MIR647, MIR662, MIR6737, MIR6759, MIR6775, MIR6782, MIR6821, MIR6853, MIR6860, MIR6863, MIR6864, MIR6865, MIR6879,
MIR6881, MIR7-3HG, MIR7111, MIR762, MIR762HG, MIR766, MIR7850, MIR8063, MIR9-3HG, MIR93, MIR99AHG, MIRLET7I, MIS12, MIS18A, MIS18BP1, MISO1, MISP, MKLN1, MKLN1-AS, MKNK1, MKNK2, MKRN1, MKRN2, MKRN3, MKS1,
MLEC, MLF2, MLH1, MLLT1, MLLT10, MLLT3, MLLT6, MLST8, MLX, MLXIP, MME, MMP11, MMP15, MMP17, MMP24OS, MMP25, MMP28, MMS19, MMS22L, MNAT1, MND1, MNMIP1, MNT, MOB1A, MOB3A,
MOB4, MOCOS, MORF4L1, MORF4L2, MORN1, MOSPD3, MOV10, MPC1, MPC2, MPDU1, MPDU1-AS1, MPG, MPHOSPH10, MPHOSPH8, MPHOSPH9, MPI, MPLKIP, MPND, MPP3, MPRIP, MPST, MPV17, MRC2, MREG, MRFAP1,
MRI1, MRM1, MRM3, MRNIP, MRNIP-DT, MROH1, MROH6, MRPL1, MRPL11, MRPL12, MRPL13, MRPL17, MRPL18, MRPL20-AS1, MRPL21, MRPL24, MRPL27, MRPL28, MRPL3, MRPL34, MRPL35, MRPL36, MRPL38, MRPL39, MRPL4,
MRPL40, MRPL42, MRPL44, MRPL45, MRPL46, MRPL48, MRPL51, MRPL52, MRPL53, MRPL53P1, MRPL55, MRPL58, MRPL9, MRPS11, MRPS14, MRPS15, MRPS16, MRPS18B, MRPS18C, MRPS2, MRPS23, MRPS24, MRPS25, MRPS27, MRPS28,
MRPS31, MRPS31P5, MRPS33, MRPS34, MRPS35, MRRF, MRS2, MRTFB, MRTO4, MSH3, MSH4, MSH5, MSI2, MSL1, MSL2, MSLN, MSLNL, MSMP, MSN, MSRB2, MSRB3, MST1, MSTO1, MT-RNR1, MT-TF,
MT-TP, MTA2, MTA3, MTBP, MTCH1, MTCH2, MTCL2, MTCP1, MTDH, MTERF2, MTERF4, MTF1, MTF2, MTFMT, MTFP1, MTFR1L, MTFR2, MTG1, MTG2, MTHFD2, MTHFS, MTHFSD, MTIF2, MTLN, MTMR1,
MTMR12, MTMR4, MTRES1, MTRF1L, MTRFR, MTSS2, MTTP, MTURN, MTX1, MUC1, MUL1, MUS81, MVB12A, MVP, MXD1, MXD3, MXI1, MXRA7, MYADM, MYBBP1A, MYBL1, MYC, MYCBP, MYCBP2, MYG1,
MYH11, MYL12-AS1, MYL12A, MYL12B, MYL5, MYL6, MYL6B, MYL6B-AS1, MYMK, MYNN, MYO15A, MYO15B, MYO18A, MYO19, MYO1B, MYO1B-AS1, MYO1C, MYO1H, MYO5A, MYO9B, MYOM3, MYORG, MYPN, MYPOP, MYRF,
MZB1, MZF1, MZT2A, N4BP1, N4BP2, N4BP3, NAA25, NAA35, NAA38, NAA60, NAA80, NAALADL2, NAB1, NAB2, NACA, NACC1, NACC2, NADK, NADK2, NADSYN1, NAE1, NAF1, NAGK, NAGLU, NAGPA-AS1,
NALCN, NALT1, NAMPT, NAMPT-AS1, NANOS3, NANS, NAP1L1, NAPEPLD, NAPRT, NARF, NARF-AS2, NASP, NAT10, NATD1, NAV2, NAXD, NAXE, NBEAL1, NBEAL2, NBN, NCAN, NCAPD2, NCAPH, NCBP1, NCBP2,
NCBP2AS2, NCBP3, NCDN, NCK1, NCK1-DT, NCKIPSD, NCLN, NCOA1, NCOA2, NCOA3, NCOA6, NCOA7, NCOR1, NCOR2, NCSTN, NDC1, NDRG1, NDRG4, NDST1, NDST2, NDUFA12, NDUFA2, NDUFA3, NDUFA6-DT, NDUFAB1,
NDUFAF1, NDUFAF3, NDUFAF4, NDUFAF6, NDUFB10, NDUFB11, NDUFB2, NDUFB2-AS1, NDUFB3, NDUFB4, NDUFB6, NDUFB7, NDUFC2, NDUFC2-KCTD14, NDUFS3, NDUFS6, NDUFS7, NDUFV2-AS1, NDUFV3, NEAT1, NECAB3, NECAP1, NECAP2, NECTIN2, NEDD1,
NEDD4, NEDD4L, NEIL1, NEK11, NEK4, NEK6, NEK7, NEK8, NELFA, NELFB, NELFCD, NEMP1, NEMP2, NEMP2-DT, NES, NETO2, NEU1, NEU3, NEURL1B, NEURL2, NEURL4, NFAT5, NFATC2IP-AS1, NFATC3, NFE2L1,
NFE2L1-DT, NFE2L2, NFE2L3, NFIA, NFIB, NFIC, NFIL3, NFKB2, NFKBIA, NFKBID, NFS1, NFYB, NFYC, NGLY1, NGRN, NHEJ1, NHS, NIBAN2, NIBAN3, NICN1, NICOL1, NID2, NIFK-AS1, NIFKP9, NINJ2,
NINL, NIP7, NIPA1, NIPA2, NIPAL1, NIPBL, NIPSNAP1, NIT1, NKAIN1, NKAPP1, NKD2, NKIRAS1, NKIRAS2, NKPD1, NLE1, NLGN3, NLK, NLRC5, NLRP1, NLRX1, NME1, NME1-NME2, NME2, NME3, NME4,
NME6, NMRAL1, NMRK1, NMT1, NMT2, NNMT, NOC2L, NOC4L, NOCT, NOD1, NOG, NOL11, NOL12, NOL3, NOL4L, NOL4L-AS1, NOL6, NOL7, NOL8, NOL9, NOLC1, NOM1, NOP16, NOP2, NOP53,
NOP56, NORAD, NOSIP, NOTCH1, NOTUM, NOXA1, NOXO1, NPAS1, NPB, NPLOC4, NPM3, NPR2, NPR3, NPRL2, NPRL3, NPTN, NPTX1, NPW, NQO2, NQO2-AS1, NR1D2, NR1H3, NR2C1, NR2C2, NR2C2AP,
NR2F1, NR2F1-AS1, NR2F2, NR2F6, NR3C1, NR4A1, NR4A1AS, NR4A2, NR4A3, NR6A1, NRAS, NRAV, NREP, NREPP2, NRF1, NRG4, NRIP1, NRM, NRSN2-AS1, NSA2, NSD1, NSD2, NSD3, NSFL1C, NSG2,
NSL1, NSMAF, NSMCE4A, NSMF, NSRP1, NSUN2, NSUN4, NSUN5, NSUN6, NT5C, NT5C2, NT5C3A, NT5DC1, NTF4, NTHL1, NTRAS, NTRK1, NTRK3, NTSR1, NUB1, NUBP1, NUBP2, NUCB1, NUCB1-AS1, NUCB2,
NUCKS1, NUDCD1, NUDCD2, NUDT16L1, NUDT17, NUDT21, NUDT22, NUDT5, NUF2, NUFIP2, NUMBL, NUP107, NUP153, NUP214, NUP42, NUP43, NUP50, NUP50-DT, NUP54, NUP62, NUP85, NUP88, NUS1, NUTF2, NUTM2A-AS1
